UBE2R2 (Homo sapiens): relations recorded in curated interaction databases

UBE2R2 interacts with APPBP2 (IntAct/BioGRID) [PMID 25416956]; ARHGDIA (IntAct/BioGRID) [PMID 21900206]; ARIH2 (IntAct/BioGRID) [PMID 19549727]; BATF3 (IntAct/BioGRID) [PMID 28514442, 33961781]; BCAR1 (BioGRID) [PMID 33001583]; BTRC (BioGRID/HPRD) [PMID 12037680, 25900982, 33961781, 35839629]; C9orf78 (BioGRID) [PMID 22863883]; CALCOCO2 (IntAct) [PMID 27107014]; CBLC (IntAct/BioGRID) [PMID 19549727]; CDC34 (BioGRID) [PMID 33961781]; CLIC3 (BioGRID) [PMID 33961781]; COPA (BioGRID) [PMID 35271311]; COPG2 (BioGRID) [PMID 35271311]; COPZ1 (BioGRID) [PMID 35271311]; CSNK2A1 (HPRD) [PMID 12037680]; CSNK2A2 (HPRD) [PMID 12037680]; CTC1 (BioGRID) [PMID 33961781]; CTNNB1 (BioGRID) [PMID 27044868]; DAZAP2 (IntAct) [PMID 27107014]; DRG2 (BioGRID) [PMID 22863883]; DTX3L (IntAct/BioGRID) [PMID 19549727]; DZIP3 (IntAct/BioGRID) [PMID 19549727]; EZR (BioGRID) [PMID 22863883]; FBXW11 (BioGRID) [PMID 25515538, 25900982, 33961781]; FBXW5 (IntAct/BioGRID) [PMID 21900206].
UBE2R2 interacts with GABARAPL2 (IntAct) [PMID 20562859]; GNPDA1 (BioGRID) [PMID 22863883]; GSC2 (IntAct/BioGRID) [PMID 32296183]; HERC5 (BioGRID) [PMID 35671810]; HSPA1A (BioGRID) [PMID 32687490]; HSPA1B (BioGRID) [PMID 32687490]; HSPA7 (BioGRID) [PMID 32687490]; INF2 (IntAct/BioGRID) [PMID 21900206]; IRF9 (IntAct/BioGRID) [PMID 28514442, 33961781]; ITCH (BioGRID) [PMID 30017913]; JUN (IntAct) [PMID 25609649]; MAEA (BioGRID) [PMID 29911972]; MDM2 (BioGRID) [PMID 30017913]; MEOX1 (IntAct/BioGRID) [PMID 25416956, 32296183]; MUL1 (BioGRID) [PMID 28763789]; NUBP2 (BioGRID) [PMID 22863883]; PAK2 (BioGRID) [PMID 22863883]; PGAP2 (BioGRID) [PMID 33961781]; PNPLA2 (IntAct/BioGRID) [PMID 21900206]; PRKN (BioGRID) [PMID 24647965]; RABGEF1 (IntAct) [PMID 27107014]; RAD23A (BioGRID) [PMID 22863883]; RBPJ (BioGRID) [PMID 36129980]; RBX1 (BioGRID) [PMID 23453757, 27044868, 30244836, 31868589, 33288957, 34195792]; RNF113B (IntAct/BioGRID) [PMID 19549727].
UBE2R2 interacts with RNF31 (BioGRID) [PMID 30017913]; SDCBP (IntAct/BioGRID) [PMID 32296183]; SFN (BioGRID) [PMID 22863883]; SIRT7 (BioGRID) [PMID 28886238]; SMYD3 (BioGRID) [PMID 31002112]; SP110 (BioGRID) [PMID 31753913]; SPANXN4 (BioGRID) [PMID 33961781]; STN1 (BioGRID) [PMID 33961781]; SYT2 (BioGRID) [PMID 33961781]; TCEANC2 (IntAct/BioGRID) [PMID 28514442, 33961781]; TPT1 (BioGRID) [PMID 28846114]; TULP3 (BioGRID) [PMID 33187986]; UBA1 (BioGRID) [PMID 17597759, 27425610, 30097011, 36563856]; UBA52 (IntAct) [PMID 21900206]; UBC (BioGRID) [PMID 21900206, 27044868, 27182664, 34642328, 34942047]; UBE2D2 (BioGRID) [PMID 26344197]; UBR7 (BioGRID) [PMID 22863883]; USP15 (BioGRID) [PMID 35831314]; WDR4 (BioGRID) [PMID 22863883]; YWHAE (BioGRID) [PMID 22863883]; YWHAG (BioGRID) [PMID 22863883]; YWHAH (BioGRID) [PMID 22863883].